TRIM71 (Homo sapiens): relations recorded in curated interaction databases

TRIM71 interacts with AGO2 (BioGRID) [PMID 24602972, 31732746]; ATP2B1 (BioGRID) [PMID 35271311]; CBX6 (BioGRID) [PMID 33961781]; CCDC140 (BioGRID) [PMID 33961781]; CDKN1A (BioGRID) [PMID 31732746]; CDX1 (IntAct/BioGRID) [PMID 28514442, 33961781]; CEP135 (IntAct) [PMID 35709258]; CEP63 (IntAct) [PMID 35709258]; CXCR2 (IntAct) [PMID 21876773]; DCP1A (BioGRID) [PMID 31732746]; DHX9 (BioGRID) [PMID 32816599]; DICER1 (BioGRID) [PMID 24602972]; E4F1 (IntAct/BioGRID) [PMID 28514442, 33961781]; EZH2 (BioGRID) [PMID 27634302]; FGF13 (BioGRID) [PMID 33961781]; FGF8 (IntAct/BioGRID) [PMID 28514442, 33961781]; FOXO1 (BioGRID) [PMID 36964488]; GATA4 (BioGRID) [PMID 35182466]; H1-1 (IntAct/BioGRID) [PMID 26186194, 28514442, 33961781]; H1-2 (BioGRID) [PMID 33961781]; H1-4 (IntAct/BioGRID) [PMID 28514442, 33961781]; HDLBP (BioGRID) [PMID 36244648]; IGF2BP1 (BioGRID) [PMID 32816599]; KRR1 (BioGRID) [PMID 33961781]; L1TD1 (IntAct) [PMID 25702638].
TRIM71 interacts with LIN28A (IntAct/BioGRID) [PMID 24778252, 33961781, 34816099]; LIN28B (BioGRID) [PMID 24602972, 33961781]; MIR1-1 (BioGRID) [PMID 28431233]; MIR1-2 (BioGRID) [PMID 28431233]; MIR100 (BioGRID) [PMID 28431233]; MIR155 (BioGRID) [PMID 28431233]; MIR15A (BioGRID) [PMID 28431233]; MIR18B (BioGRID) [PMID 28431233]; MIR25 (BioGRID) [PMID 28431233]; MIR29A (BioGRID) [PMID 28431233]; MIR29B1 (BioGRID) [PMID 28431233]; MIRLET7F2 (BioGRID) [PMID 28431233]; NOP53 (IntAct/BioGRID) [PMID 28514442]; PABPC5 (BioGRID) [PMID 33961781]; PRR3 (BioGRID) [PMID 33961781]; PURG (BioGRID) [PMID 33961781]; RAF1 (BioGRID) [PMID 36244648]; RPL19 (BioGRID) [PMID 33961781]; RPL26 (BioGRID) [PMID 33961781]; RPL31 (BioGRID) [PMID 33961781]; RPL35 (BioGRID) [PMID 33961781]; RPS16 (BioGRID) [PMID 33961781]; RPS3 (BioGRID) [PMID 33961781]; RRS1 (IntAct/BioGRID) [PMID 28514442, 33961781]; RSBN1 (IntAct/BioGRID) [PMID 28514442, 33961781].
TRIM71 interacts with SMG1 (BioGRID) [PMID 31732746]; SMG7 (BioGRID) [PMID 31732746]; SRSF4 (BioGRID) [PMID 33961781]; SURF6 (BioGRID) [PMID 33961781]; SYCE3 (IntAct/BioGRID) [PMID 28514442, 33961781]; THAP2 (IntAct/BioGRID) [PMID 26186194, 28514442, 33961781]; THAP3 (BioGRID) [PMID 33961781]; TP53 (BioGRID) [PMID 31570706]; TRAK2 (IntAct/BioGRID) [PMID 26186194, 28514442, 33961781]; UPF1 (BioGRID) [PMID 31732746]; WDR46 (BioGRID) [PMID 28514442, 33961781]; YBX1 (BioGRID) [PMID 33961781]; YBX2 (BioGRID) [PMID 33961781]; ZNF324B (IntAct/BioGRID) [PMID 28514442, 33961781]; ZNF346 (BioGRID) [PMID 33961781]; ZNF467 (BioGRID) [PMID 33961781]; ZNF668 (BioGRID) [PMID 33961781]; ZRANB1 (BioGRID) [PMID 35944360].